Nucleic Acid Catabolic Process (GO:0141188)
Homo sapiens, Enrichr library GO Biological Process 2026

Set type: genes annotated to a Gene Ontology biological process
Resource: http://www.geneontology.org/

Genes (55):
APEX1, DFFB, DIS3, DIS3L, DNASE1, DNASE1L1, DNASE1L2, EXOSC1, EXOSC10, EXOSC2, EXOSC3, EXOSC4, EXOSC5, EXOSC6, EXOSC7, EXOSC8, EXOSC9, FBH1, HNRNPD, ISG20, MTREX, MUS81, NCBP1, NME1, NME5,
NME7, NME8, PABPC4, PABPN1, PNPT1, PPP1R8, RBM26, RBM27, RBM7, REXO4, RNASE2, RNASE3, RNASE6, RNASEH1, RNASEH2A, RNASEH2B, RNASEH2C, RNASET2, SETMAR, SIDT2, STK31, SUPV3L1, TENT4A, TENT4B, TREX1,
TREX2, XRN2, ZC3H3, ZCCHC8, ZFC3H1
